# Single cell expression cluster 29: Neutrophils - Innate immune cellular maintenance

Organism: Homo sapiens
Source: Human Protein Atlas

Genes (342):
ANKRD13A, RFX2, DIAPH1, ZFC3H1, ZNF776, ZNF699, STX5, BMAL1, GIT2, RBM14-RBM4, PAFAH1B2, ADGRE5, WDR26, MINDY1, UBQLN1, ATG13, KAT7, KPNA6, TYK2, ADAM8, MED15, MED25, IFIH1, MICU2, ATG2A,
DLST, RALY, ATP6V0D1, YY1AP1, CYTIP, CSNK1D, ECHDC3, MAGT1, DHX8, C16orf54, MAP3K2, RAB35, RIT1, CIRSR, ENSA, TFG, RNF11, RAB40C, SASH3, MFN1, RAB2A, MON1B, RBM39, ANXA7, RAB8B,
DNAJA2, SPTY2D1, PELI1, XRCC4, DGAT2, CCNL1, TAF7, FGD3, LHFPL5, RPGR, SETD2, SAP130, TSG101, ZNF708, TK2, SZRD1, RNF40, SLC49A4, DYRK1A, SMPDL3B, UBE2D1, KATNIP, SHOC2, DNAJC3, PPIG,
FBXO33, TOP1, CACUL1, TMEM127, ZNF493, UBXN7, CNTNAP3, STX11, RARA, ACTR10, TMED5, ASTE1, KDM6A, ENSG00000196826, EAPP, DHX9, UBALD2, TOB1, UNKL, YWHAZ, ABTB1, NFIL3, RAVER1, SLC9A1, CUL3,
OTUD5, LUC7L, FOXO3, KMT2C, ARF4, PGGHG, ING3, SREK1, THAP9, HS3ST3B1, PELI2, CHKA, ELMO2, ZNF136, ESCO1, CYRIB, SPATA2L, FAM13B, ANKRD11, WDR48, RLIM, RAB11FIP1, YPEL5, MARCHF6, NLRP1,
PWWP3A, YME1L1, CENPC, RNF185, POU2F1, CCDC157, IQSEC1, TSC22D3, WDFY2, FBXL18, PLEKHM2, H3-3A, BAZ2A, LPCAT3, MAST3, FAF2, REST, CDK12, UBE2D3, ARHGAP26, PIK3R4, KDM3A, ARID3B, COPS4, CELF2,
LASP1, SF3A1, SAMD8, CCNK, ALPK1, MAP1LC3B2, SERTAD2, TULP2, SENP5, ARID4B, PTAFR, IKZF5, TLR4, CDK11B, RIC1, ING4, RNGTT, HIPK1, PRKCD, DEDD2, ZNFX1, ENSG00000249240, HAT1, CWF19L1, MBOAT7,
NUP153, DOK3, PHTF1, MYADM, USP47, SLC66A2, TBC1D23, PLAA, CAMKK2, BCLAF1, CEP95, OSBPL9, ABHD4, RBM23, FMNL1, ZNF350, ZNF396, XPC, MOB3A, TBC1D25, RELT, KIAA0232, KLHL18, OSBPL2, PCTP,
COQ7, TXNL1, SMU1, LMTK2, ZFAND6, ELL, DENND3, ENSG00000268870, IL27, PRPF3, ABHD2, RRP12, APTX, TMEM41B, RB1CC1, WHAMM, ATG4B, TRA2A, LSM12, RAB1A, TCF25, USP9X, FAM91A1, FHIP1B, MPP7,
MYNN, ZNF3, JMJD6, ARID4A, DHX40, TFIP11, GPAT4, FMR1, ZNF44, CD53, RSRC2, EP300, PRKD2, RASSF2, CDC42SE1, GNG2, MAPK1, JMJD1C, TREM1, RLF, SNIP1, COQ10B, OSBP, LARP7, CCDC134,
ZNF394, CPD, SNRK, ARIH1, ECD, C2CD3, TBKBP1, ARAP1, ZNF473, CCDC186, FBRS, ZDHHC18, PPM1A, MTMR14, AP1G1, SUPT5H, MAP2K7, SF1, BIN3, STK17B, CAPZA2, SIN3A, ZNF687, NRBP1, ZNF274,
MARK3, GMEB2, OTOP1, IPMK, CNTNAP3C, AREL1, ASMT, PSME4, GPATCH2L, SPRTN, BLTP3B, ZBTB11, MEF2D, U2AF1, IST1, POFUT2, USP42, FAM168B, DCP1A, BOLA1, CNN2, WAC, MYLIP, UBE2B, TMF1,
RELL1, GAB2, MAPKAPK2, SENP2, PCIF1, CPSF7, LRRFIP1, STAU1, PRKDC, ZNF257, TUBA1A, MMADHC, GAK, BSDC1, ANKRD42, ZNF738, LIMK2, SEC24B, ERGIC1, ZNF43, YTHDF3, ZNF429, MECP2, CLASRP, MTMR6,
ATP6V1D, PPP6C, CNOT10, KDM5C, PJA2, HECA, PTPRE, CCDC28A, EPS15L1, USP4, ZER1, BLZF1, GOLM2, AFF4, SEC16A, QTGAL, USP38
